odontogenesis of dentin-containing tooth
Macaca mulatta, Gene Ontology annotations

The process whose specific outcome is the progression of a dentin-containing tooth over time, from its formation to the mature structure. A dentin-containing tooth is a hard, bony organ borne on the jaw or other bone of a vertebrate, and is composed mainly of dentin, a dense calcified substance, covered by a layer of enamel.

Identifier: GO:0042475
Synonyms: odontogenesis of dentine-containing teeth; odontogenesis of dentine-containing tooth
Parent terms: is a odontogenesis
Child terms with annotated genes: amelogenesis (13); dentinogenesis (1)
Aspect: biological process
Evidence codes: IBA biological aspect of ancestor; IEA electronic annotation

Genes annotated directly (3):
- AMTN (amelotin): involved in, IBA; IEA
- EDA (ectodysplasin A): involved in, IBA; IEA
- ODAM (odontogenic, ameloblast associated): involved in, IBA; IEA

Genes annotated directly: involved in, IEA (7):
- AMBN (ameloblastin)
- AMELX (amelogenin X-linked)
- FOXC1 (forkhead box C1)
- HDAC1 (histone deacetylase 1)
- MSX1 (msh homeobox 1)
- ROGDI (rogdi atypical leucine zipper)
- WNT6 (Wnt family member 6)

Further genes annotated to more specific terms (13):
- RELT (RELT TNF receptor)
- KLK4 (kallikrein related peptidase 4)
- KLK5 (kallikrein related peptidase 5)
- MMP20 (matrix metallopeptidase 20)
- SLC24A4 (solute carrier family 24 member 4)
- ITGB6 (integrin subunit beta 6)
- CFTR (CF transmembrane conductance regulator)
- AMELY (amelogenin Y-linked)
- SERPINE1 (serpin family E member 1)
- FAM20A (FAM20A golgi associated secretory pathway pseudokinase)
- RUFY3 (RUN and FYVE domain containing 3)
- FAM20C (FAM20C golgi associated secretory pathway kinase)
- ASCL5 (achaete-scute family bHLH transcription factor 5)
